# Leigh disease

Organism: Homo sapiens
Source: Alliance of Genome Resources disease annotations
Evidence codes: IAGP association of genotype and phenotype; IEA electronic annotation

A cytochrome-c oxidase deficiency disease characterized by progressive loss of mental and movement abilities. Symptoms usually begin between ages of three months and two years and include loss of appetite, vomiting, irritability and seizure activity.

Associated genes (18):
- NDUFS8 (NADH:ubiquinone oxidoreductase core subunit S8): implicated via orthology, IEA based on ND-23 (Dme)
- MT-ATP6 (mitochondrially encoded ATP synthase 6): implicated, IAGP PMID:14598233; IAGP PMID:15709156; IAGP PMID:18461509 | implicated via orthology, IEA based on ATP6 (Sce)
- NDUFS2 (NADH:ubiquinone oxidoreductase core subunit S2): implicated, IAGP PMID:20819849
- SOD2 (superoxide dismutase 2): implicated via orthology, IEA based on Sod2 (Mmu)
- MT-ND1 (mitochondrially encoded NADH dehydrogenase 1): implicated, IAGP PMID:20301352
- MT-ND6 (mitochondrially encoded NADH dehydrogenase 6): implicated, IAGP PMID:20019223
- SDHA (succinate dehydrogenase complex flavoprotein subunit A): implicated, IAGP PMID:7550341 | implicated via orthology, IEA based on SDH1 (Sce)
- ATP5PO (ATP synthase peripheral stalk subunit OSCP): implicated via orthology, IEA based on ATP5 (Sce)
- COX15 (cytochrome c oxidase assembly factor COX15): implicated, IAGP PMID:15235026
- LRPPRC (leucine rich pentatricopeptide repeat containing): implicated, IAGP PMID:12529507 | implicated via orthology, IEA based on Lrpprc2 (Dme)
- MT-ND5 (mitochondrially encoded NADH dehydrogenase 5): implicated, IAGP PMID:18495510
- SDHC (succinate dehydrogenase complex subunit C): implicated via orthology, IEA based on Sdhc (Mmu)
- COX10 (cytochrome c oxidase assembly factor heme A:farnesyltransferase COX10): implicated via orthology, IEA based on COX10 (Sce)
- NDUFS4 (NADH:ubiquinone oxidoreductase subunit S4): implicated via orthology, IEA based on Ndufs4 (Mmu) | implicated, IAGP PMID:12616398; IAGP PMID:19107570
- PARL (presenilin associated rhomboid like): implicated via orthology, IEA based on Parl (Mmu)
- MT-ND3 (mitochondrially encoded NADH dehydrogenase 3): implicated, IAGP PMID:14705112
- LIPT1 (lipoyltransferase 1): implicated, IAGP | implicated via orthology, IEA based on AIM22 (Sce)
- SURF1 (SURF1 cytochrome c oxidase assembly factor): implicated via orthology, IEA based on SHY1 (Sce), Surf1 (Dme), Surf1 (Mmu) | implicated, IAGP PMID:9843204

Further genes annotated to more specific terms (2):
- ECHS1 (enoyl-CoA hydratase, short chain 1)
- SERAC1 (serine active site containing 1)

Identifier: DOID:3652
Synonyms: infantile Leigh disease; infantile necrotizing encephalomyelopathy; infantile subacute necrotizing encephalopathy; juvenile Leigh disease; juvenile subacute necrotizing encephalomyelopathy; juvenile subacute necrotizing encephalopathy
Parent terms: is a cytochrome-c oxidase deficiency disease; is a Pyruvate Metabolism, Inborn Errors; is a Metabolic Brain Diseases, Inborn
Child terms with annotated genes: mitochondrial short-chain enoyl-CoA hydratase 1 deficiency (1); 3-methylglutaconic aciduria with deafness, encephalopathy, and Leigh-like syndrome (1); French Canadian Leigh disease (1)
